# Comparative body size (age 10) 1687

Organism: Homo sapiens
Source: Enrichr library UK Biobank GWAS v1
Set type: genes mapped to variants associated with a trait
Resource: https://www.ukbiobank.ac.uk/tag/gwas/

Genes (265):
ACAN, ACO1, ADAMTS10, ADAMTS17, ADARB2, ADCY3, ADCY9, ADCYAP1, AEBP2, AKAP6, ALKAL2, ANAPC4, ANKS1B, AP3B1, ARHGEF26, ATG7, ATXN2L, BANK1, BBS9, BCAT1, BCL7A, BCL7C, BDNF, BEND4, BMP2,
BTN3A1, C12orf42, C4orf33, C9orf72, CA12, CADM1, CADM2, CALCR, CALCRL, CALML6, CBLN1, CBLN4, CCDC39, CCER1, CCK, CDC25A, CDH8, CELF1, CELF2, CGGBP1, CHRDL1, CLINT1, CMIP, CMKLR2, COL21A1,
CORO1A, CPNE4, CPNE8, CSMD1, CSTPP1, CT47B1, CTNNBL1, CYFIP2, DEFB112, DHX30, DMD, DNAJC11, DNAJC27, ECE1, EDEM3, EFEMP2, ELP3, EN1, ERCC6L2, ERI1, ETAA1, ETS2, ETV6, EXOC7, FAIM2,
FAM228B, FASTKD2, FGFR1, FHIT, FLRT2, FLT3, FOXA2, FPGT-TNNI3K, FRS3, FTO, FUT2, G6PD, GALNT10, GATA4, GCN1, GDF15, GFRAL, GIPR, GNAI2, GNAI3, GNB1, GNGT1, GNPDA2, GPR139, GPR61,
GPRC5B, GRID1, H2BC11, HLA-A, HLA-DOA, HLA-DRB5, HLA-E, HLA-G, HMGA2, HNF4G, HS3ST5, HSD17B10, IFT56, IL13RA1, KCNA4, KCTD8, KDM4C, KIAA1217, KIRREL3, KLHL31, KSR2, LEP, LEPR, LHCGR, LIN28B,
LINGO2, LMBR1L, LMX1B, LRP1B, LRRC37A2, LRRIQ3, LRRTM4, LSM2, LTO1, MACROD2, MAGI2, MAP2K5, MAPK1, MAS1L, MAST4, MBD2, MC4R, MEF2C, METTL15, MICB, MLIP, MMP2, MOV10, MRAS, MSRA,
MTCH2, MTIF3, MUCL3, NCAN, NCAPH, NDN, NDUFS1, NEGR1, NF1, NFATC1, NMBR, NPFFR1, NPIPB6, NPR1, NPY, NRXN3, NUDT12, OFCC1, OLFM4, OPRM1, OR10C1, OR4S1, PATJ, PAX2, PCDH15,
PCDH17, PCDH7, PCDH9, PCSK1N, PCSK2, PDE4B, PFKP, PHF2, PHKA1, PIK3C3, PJA1, PKHD1, PM20D1, POLR3B, POU3F2, PPP6R3, PRDM13, PRKD1, PRKG2, PSME4, PTOV1, R3HDM2, RAB27B, RALGPS2, RANGAP1,
RARB, RASA2, RB1CC1, RBBP6, RBM26, RELN, RGS7BP, RHCG, RIT2, ROBO2, RPP21, RPTOR, RTL9, SAT2, SCGB1A1, SDIM1, SEC16B, SEL1L, SH2B1, SIM1, SIPA1L2, SIX3, SLC10A3, SLC17A3, SLC45A3,
SLCO1A2, SMARCA2, SMARCC1, SMG6, SNX32, SOCS2, SPAG17, SPATS2, SPPL2C, SSBP3, STXBP1, TCP11, TFAP2B, TK2, TLR4, TLX3, TMEM161B, TNRC6B, TRIM27, TSNARE1, UPK3B, VPS26A, WDPCP, WHR1, WNK1,
WSCD2, XKR6, YTHDF3, ZBTB48, ZBTB7C, ZC3H4, ZDHHC1, ZFHX4, ZKSCAN4, ZNF165, ZNF184, ZNF462, ZNF536, ZNF710, ZSWIM6
